Organism: Homo sapiens
Source: Harmonizome dataset Phosphosite Textmining Biological Term Annotations
Set type: biological term
Association: protein-biological term associations by occurrence of biological term in abstracts of publications describing phosphosite on protein
Measurement: association by text-mining

Genes (528):
JUND, AATF, CCND2, PECAM1, YWHAZ, MAPK12, POLR2A, PAK1, ELK1, NFE2L2, SMAD1, MAPT, FYN, ATF4, FOXO4, GAPDH, TLR5, MET, RXRA, SOD1, THOC5, CDKN1B, SLC12A2, GBF1, MDM2,
IKBKB, ADAM17, ATF1, CYCS, CCDC88A, STK38, PRKAA1, GJA1, HSPB8, RCSD1, CDX2, GSK3A, CASP9, L1CAM, CDKN2D, MCAM, PIK3C2A, AJUBA, PDE3A, CAT, RAC1, VCP, EEF2, NIBAN1, MKNK1,
GATA4, H3C1, NFAT5, PTPN3, ANXA2, MAP2K6, PRDX2, ACP1, H3-3A, SLK, GEM, ATR, FXR1, MAPKAPK3, RET, NPHS1, MT-CO2, NCF1, PLA2G4A, MARCKS, EIF2AK2, CAMK2A, PRDX1, MDM4, NFE2L1,
JUN, HMGA2, PAK2, LIPE, PTK2, KRT20, SP1, MAP3K3, MCM2, RHEB, SMAD3, CDC25A, NET1, PDE4A, SMPD1, CARHSP1, PRKCZ, ABL2, VASP, CDKN1A, ELK4, GABBR2, RTN4, AKT2, WWTR1,
MAPK8, MAP2K2, NR3C1, DUSP8, MAPK9, HTT, PIP4K2B, PLA2G6, PLN, CDT1, ZFHX3, WNK4, SORBS3, CRKL, MCU, TRIM28, ELK3, TERT, RAF1, DYRK2, TRPV4, AMBRA1, RNF2, PPP1R12A, EZR,
NBN, BLVRA, RTKN, MAPK11, PRKCB, MIP, RRN3, IGF1R, DCP1A, DGKK, MKNK2, RAPGEF1, DLG4, HNF1A, MYOD1, BCL2L11, CEP164, KRT8, ULK1, MAOA, CDC25B, H2AX, ATF2, PDHA1, TBX2,
MAP3K2, KPNA2, PSMA7, PARP1, AKT1S1, HSPH1, MYL2, USP7, TP53, HDAC5, EGFR, DAPK1, STAT1, TPM1, DAPK3, MYL12B, STMN1, NR4A1, MSN, BRIP1, PDE4D, TP63, MYL9, FGFR1, MEX3B,
SNCA, MEF2D, STAT3, RYR2, FANCE, ETV6, DBF4, KAT6A, TGFB1I1, SIRT1, SH3BP5, PRKN, ARAP3, TRAF2, SNTA1, TCP1, PTPRA, STAT6, DPYSL2, CCDC6, ANKRD2, HSPB1, RHOA, CHGA, MAP2K3,
RELA, ZAP70, IRS1, FOSB, HAS2, IP6K2, ATXN3, CFL1, KCNH2, PIDD1, ITGA4, EIF4G1, PGRMC1, PIP5K1B, PIK3R1, RPS3, BLM, RB1, GRIA1, RHO, PRKRA, RPS6, TRPV1, RGS10, CCND3,
GSK3B, EIF2S1, SHC1, HIF1A, BACH1, DUSP1, FBXO31, PIN1, H2BC15, YAP1, ATRIP, KCNJ3, ZFP36, EEF1A2, NEFL, PPP2R5A, HNF4A, ORC2, CEBPE, SNCAIP, BARD1, RPS6KA5, PLSCR1, KRT19, SMARCAL1,
FOXO3, NPM1, IRF3, SMPD3, RPS6KA1, EYA3, CRYAA, ABL1, STK11, PPP3CA, NDRG2, HTRA2, SLC9A1, AKT1, EIF4ENIF1, GABBR1, FANCM, PTPN11, PPP2CA, SOD2, PIKFYVE, MAPKAPK2, ACTN1, ETS2, TAGLN,
ADD1, KRT18, HSPA1A, EIF4E, PPP1CA, OCLN, APPL1, GATA1, MAP2K1, ACADVL, E2F1, LIMK2, MYC, SIRT2, RPTOR, SOX9, UBE2J1, CNN3, TNNI3, H3-3B, CHUK, DPM1, GPX1, JDP2, MYBPC3,
ARHGDIA, JAK1, MAP3K1, TRIP6, RBM4, MAPK14, RAG1, KCNJ11, G3BP1, MAPK3, PRPF19, XBP1, FHIT, GSTP1, AQP4, SRC, NFKBIB, APP, DCLRE1C, ADRB2, EIF2B5, MCL1, PTK2B, ERN1, SMAD2,
MAFA, TRAF1, RPA2, USF1, EIF4EBP1, PEA15, MAPK7, GTF2I, SORBS1, WWOX, CDKN2A, CCND1, SFN, MAP3K20, KRT17, MARS1, BEST1, CAMK2B, CYP2E1, DDIT3, GYS1, MAP4, PKN1, ACACA, MAP2K4,
PRKCD, HSF1, DLG1, SCN8A, PRKCE, PTEN, BACH2, CHEK2, FHOD1, PRKD1, UBXN1, MAPK1, CDK1, AR, MAP3K5, TDP1, CLSPN, CAV1, RND3, PDCD10, AFAP1, PRKACA, ITGB3, PLEC, CDK2,
CAMK2D, DSTN, BCL2, ERBB2, PLK1, EEF2K, KCNA1, SIAH2, PDCD4, LIG3, H2AC13, CREB1, DYNLT1, RRM2B, NOS1, HDAC6, TAB1, NDRG1, TOP1, PLCG2, TSC2, KCNE1, MAP3K6, SIVA1, ARHGEF2,
MAP3K7, RPS6KA4, NOS3, BAX, TRPC6, PRKAA2, NR5A1, RDX, PIAS2, STAT5A, TICRR, VRK1, DNM1L, STK3, NFKBIA, SREBF1, ERBB4, MAP4K1, SLC12A5, CDK9, PARN, HMOX1, SRF, AKAP9, STK39,
BRCA1, PRKAB1, STK4, RUNX2, AQP2, LIMK1, KMT2A, CTNNB1, TARDBP, MAPK8IP3, BAD, ZNHIT1, MAP3K11, RAD9A, NFKB2, GORASP2, RPS6KB1, NTRK1, PHGDH, CD247, KCNB1, BAIAP2, TH, PARD6A, RARA,
CDK5, ARAF, DAXX, PRKCA, KEAP1, H2BC3, CDC25C, HMGN1, CRYAB, SMC1A, PXN, PDX1, CALD1, MAPKAPK5, OSMR, PPP1R9A, YWHAB, OXSR1, GRK2, ATG13, NOL3, FZR1, GCH1, PMAIP1, MYB,
RRM2, WNK1, ACTN4, KDR, ZNF420, IKBKG, APBB2, PRKDC, FOXO1, CHEK1, ERCC6, ESR1, RAD17, ATF7, MEF2A, HSPB6, MAPK10, IRS2, ACACB, HNRNPL, ALOX5, BMF, PPM1J, PLIN1, FMR1,
SLC12A3, EIF2AK3, MFN2, OPRK1, ING1, LIMA1, CTTN, RHOT1, VIM, SLC12A1, ATM, PDPK1, MTOR, EFHD2, GDI1, ELAVL1, MAPRE2, EIF2AK4, RPS6KA3, APLP2, PLCG1, CEBPB, WWC1, CDKN1C, BCL2L1,
RYR1, APTX, FLNA

Gene list: stress
